# 2-Methoxy-17beta-estradiol

Organism: Homo sapiens
Source: Enrichr library Metabolomics Workbench Metabolites 2022
Set type: enzymes and proteins linked to a metabolite
Resource: https://www.metabolomicsworkbench.org/

Genes (18):
- UGT2A2 (UDP glucuronosyltransferase family 2 member A2)
- UGT2B28 (UDP glucuronosyltransferase family 2 member B28)
- UGT1A10 (UDP glucuronosyltransferase family 1 member A10)
- UGT1A4 (UDP glucuronosyltransferase family 1 member A4)
- UGT1A9 (UDP glucuronosyltransferase family 1 member A9)
- UGT2B7 (UDP glucuronosyltransferase family 2 member B7)
- UGT2B4 (UDP glucuronosyltransferase family 2 member B4)
- UGT2B10 (UDP glucuronosyltransferase family 2 member B10)
- UGT1A8 (UDP glucuronosyltransferase family 1 member A8)
- UGT1A6 (UDP glucuronosyltransferase family 1 member A6)
- UGT1A7 (UDP glucuronosyltransferase family 1 member A7)
- UGT1A1 (UDP glucuronosyltransferase family 1 member A1)
- UGT2B17 (UDP glucuronosyltransferase family 2 member B17)
- UGT1A3 (UDP glucuronosyltransferase family 1 member A3)
- UGT2B15 (UDP glucuronosyltransferase family 2 member B15)
- UGT2A1 (UDP glucuronosyltransferase family 2 member A1 complex locus)
- UGT2B11 (UDP glucuronosyltransferase family 2 member B11)
- UGT1A5 (UDP glucuronosyltransferase family 1 member A5)
